ALG6 (Saccharomyces cerevisiae): relations recorded in curated interaction databases

ALG6 interacts with CCR4 (BioGRID) [PMID 29158339]; PKP2 (BioGRID) [PMID 16319894].